Organism: Homo sapiens
Source: Enrichr library Rare Diseases AutoRIF Gene Lists
Set type: genes associated with a disease
Resource: https://amp.pharm.mssm.edu/geneshot/

Genes (27):
- ALLC (allantoicase)
- ATR (ATR checkpoint kinase)
- BCR (BCR activator of RhoGEF and GTPase)
- BORA (BORA aurora kinase A activator)
- CD68 (CD68 molecule)
- COL4A1 (collagen type IV alpha 1 chain)
- CTC1 (CST telomere replication complex component 1)
- EARS2 (glutamyl-tRNA synthetase 2, mitochondrial)
- EXO1 (exonuclease 1)
- GAN (gigaxonin)
- HES7 (hes family bHLH transcription factor 7)
- LMNB1 (lamin B1)
- LRP5 (LDL receptor related protein 5)
- MALL (mal, T cell differentiation protein like)
- MYC (MYC proto-oncogene, bHLH transcription factor)
- NDP (norrin cystine knot growth factor NDP)
- POT1 (protection of telomeres 1)
- REN (renin)
- RIOX2 (ribosomal oxygenase 2)
- RNASEH2B (ribonuclease H2 subunit B)
- TEK (TEK receptor tyrosine kinase)
- TEN1 (TEN1 subunit of CST complex)
- TINF2 (TERF1 interacting nuclear factor 2)
- TPP1 (tripeptidyl peptidase 1)
- TREX1 (three prime repair exonuclease 1)
- TYROBP (transmembrane immune signaling adaptor TYROBP)
- VIP (vasoactive intestinal peptide)

Gene set: Leukoencephalopathy cerebral calcifications and cysts
